Gene set: negative regulation of cell communication
Species: Homo sapiens
Database: Harmonizome dataset GO Biological Process Annotations 2023
Description: Any process that decreases the frequency, rate or extent of cell communication. Cell communication is the process that mediates interactions between a cell and its surroundings. Encompasses interactions such as signaling or attachment between one cell and another cell, between a cell and an extracellular matrix, or between a cell and any other aspect of its environment. (Gene Ontology, GO_0010648)
Link: http://amigo.geneontology.org/amigo/term/GO_0010648
Set type: biological process
Association: gene-biological process associations from curated gene annotations
Measurement: association by literature curation

Genes (23):
- ACVR1 (activin A receptor type 1)
- ADIPOQ (adiponectin, C1Q and collagen domain containing)
- BRAP (BRCA1 associated protein)
- ERBB3 (erb-b2 receptor tyrosine kinase 3)
- FGF23 (fibroblast growth factor 23)
- GLRA1 (glycine receptor alpha 1)
- HHIP (hedgehog interacting protein)
- HSP90AB1 (heat shock protein 90 alpha family class B member 1)
- IGFBP3 (insulin like growth factor binding protein 3)
- IL11 (interleukin 11)
- IL1B (interleukin 1 beta)
- INPP5D (inositol polyphosphate-5-phosphatase D)
- KIF26A (kinesin family member 26A)
- LIF (LIF interleukin 6 family cytokine)
- MPIG6B (megakaryocyte and platelet inhibitory receptor G6b)
- NLRP12 (NLR family pyrin domain containing 12)
- OPRM1 (opioid receptor mu 1)
- OSM (oncostatin M)
- PTPN1 (protein tyrosine phosphatase non-receptor type 1)
- SOCS5 (suppressor of cytokine signaling 5)
- SRMS (src-related kinase lacking C-terminal regulatory tyrosine and N-terminal myristylation sites)
- UBASH3B (ubiquitin associated and SH3 domain containing B)
- VHL (von Hippel-Lindau tumor suppressor)
